Organism: Homo sapiens
Source: miEAA, miRTarBase mature

microRNAs (3):
- hsa-miR-1-3p
- hsa-miR-128-3p
- hsa-miR-181a-5p

microRNA set: GPR83
